Organism: Homo sapiens
Source: DSigDB
Evidence: PubChem bioassay activity

Targets (1):
- CACNA1B (calcium voltage-gated channel subunit alpha1 B)

Compound: Boswellic acid
